Phenotype: Normal interictal EEG
Species: Homo sapiens
Database: Human Phenotype Ontology gene annotations
Description: Lack of observable abnormal electroencephalographic (EEG) patterns in an individual with a history of seizures. About half of individuals with epilepsy show interictal epileptiform discharges upon the first investigation. The yield can be increased by repeated studies, sleep studies, or by ambulatory EEG recordings over 24 hours. Normal interictal EEG is a sign that can be useful in the differential diagnosis.
Identifier: HP:0002372
Parent terms: is a Interictal EEG abnormality

Genes with this phenotype in their diseases (5):
- KCNQ2 (potassium voltage-gated channel subfamily Q member 2): Self-limited infantile epilepsy (ORPHA:306, very frequent)
- KCNQ3 (potassium voltage-gated channel subfamily Q member 3): Self-limited infantile epilepsy (ORPHA:306, very frequent)
- PRRT2 (proline rich transmembrane protein 2): Self-limited infantile epilepsy (ORPHA:306, very frequent); infantile convulsions and choreoathetosis (OMIM:602066)
- SCN2A (sodium voltage-gated channel alpha subunit 2): seizures, benign familial infantile, 3 (OMIM:607745, 6/9); Self-limited infantile epilepsy (ORPHA:306, very frequent)
- SCN8A (sodium voltage-gated channel alpha subunit 8): Self-limited infantile epilepsy (ORPHA:306, very frequent)
